JHOS-2
Homo sapiens, Harmonizome dataset Sanger Dependency Map Cancer Cell Line Proteomics

cell line derived from Ovarian Carcinoma Tumour (Cell Model Passports, SIDM00305)

Link: https://cellmodelpassports.sanger.ac.uk/passports/SIDM00305
Set type: cell line
Association: gene-cell line associations by differential expression of genes across cell lines
Measurement: protein expression by mass spectrometry

Higher abundance (99):
- ACADVL (acyl-CoA dehydrogenase very long chain)
- TIMM22 (translocase of inner mitochondrial membrane 22)
- EML2 (EMAP like 2)
- DHX37 (DEAH-box helicase 37)
- STX2 (syntaxin 2)
- NOL6 (nucleolar protein 6)
- NUP205 (nucleoporin 205)
- LDLR (low density lipoprotein receptor)
- MCAT (malonyl-CoA-acyl carrier protein transacylase)
- AHSG (alpha 2-HS glycoprotein)
- GTPBP10 (GTP binding protein 10)
- NOC4L (nucleolar complex associated 4 homolog)
- GFM2 (GTP dependent ribosome recycling factor mitochondrial GFM2)
- OPA1 (OPA1 mitochondrial dynamin like GTPase)
- DICER1 (dicer 1, ribonuclease III)
- HNF1A (HNF1 homeobox A)
- GVINP1 (GTPase, very large interferon inducible pseudogene 1)
- PDCL3 (phosducin like 3)
- LRPPRC (leucine rich pentatricopeptide repeat containing)
- SLC25A22 (solute carrier family 25 member 22)
- DNAJC19 (DnaJ heat shock protein family (Hsp40) member C19)
- VN1R110P (vomeronasal 1 receptor 110 pseudogene)
- LOC101060177
- WNT9A (Wnt family member 9A)
- NUP160 (nucleoporin 160)
- L2HGDH (L-2-hydroxyglutarate dehydrogenase)
- IGHVII-60-1 (immunoglobulin heavy variable (II)-60-1 (pseudogene))
- FAR1 (fatty acyl-CoA reductase 1)
- RARS2 (arginyl-tRNA synthetase 2, mitochondrial)
- TMX1 (thioredoxin related transmembrane protein 1)
- TMEM126B (transmembrane protein 126B)
- BEX4 (brain expressed X-linked 4)
- COA3 (cytochrome c oxidase assembly factor 3)
- PICALM (phosphatidylinositol binding clathrin assembly protein)
- LENG1 (leukocyte receptor cluster member 1)
- MTND2P3 (MT-ND2 pseudogene 3)
- MFN1 (mitofusin 1)
- PNKD (PNKD metallo-beta-lactamase domain containing)
- ENGASE (endo-beta-N-acetylglucosaminidase)
- SDC4 (syndecan 4)
- MIMS1 (mitochondrial inner membrane structural 1)
- TM9SF3 (transmembrane 9 superfamily member 3)
- IGSF1 (immunoglobulin superfamily member 1)
- MGAT2 (alpha-1,6-mannosyl-glycoprotein 2-beta-N-acetylglucosaminyltransferase)
- C2CD5 (C2 calcium dependent domain containing 5)
- DHRS1 (dehydrogenase/reductase 1)
- CYC1 (cytochrome c1)
- RAB5A (RAB5A, member RAS oncogene family)
- B4GAT1 (beta-1,4-glucuronyltransferase 1)
- ZNF229 (zinc finger protein 229)
- SSR3 (signal sequence receptor subunit 3)
- LNPEP (leucyl and cystinyl aminopeptidase)
- NUP155 (nucleoporin 155)
- NUCLEOLINP2 (nucleolin pseudogene 2)
- SUPT7L (SPT7 like, STAGA complex subunit gamma)
- MYADM (myeloid associated differentiation marker)
- MPDZ (multiple PDZ domain crumbs cell polarity complex component)
- RAB14 (RAB14, member RAS oncogene family)
- NR4A2 (nuclear receptor subfamily 4 group A member 2)
- VKORC1L1 (vitamin K epoxide reductase complex subunit 1L1)
- SON (SON DNA and RNA binding protein)
- COX19 (cytochrome c oxidase assembly factor COX19)
- ESRRA (estrogen related receptor alpha)
- TAS2R13 (taste 2 receptor member 13)
- TMEM11 (transmembrane protein 11)
- ARL6IP6 (ARF like GTPase 6 interacting protein 6)
- DYNC2H1 (dynein cytoplasmic 2 heavy chain 1)
- STARD9 (StAR related lipid transfer domain containing 9)
- OR52N2 (olfactory receptor family 52 subfamily N member 2)
- GOLT1B (golgi transport 1B)
- HCCS (holocytochrome c synthase)
- NDUFB5 (NADH:ubiquinone oxidoreductase subunit B5)
- TAMM41 (TAM41 mitochondrial translocator assembly and maintenance homolog)
- SLC25A3 (solute carrier family 25 member 3)
- TIMM8B (translocase of inner mitochondrial membrane 8 homolog B)
- BCKDK (branched chain keto acid dehydrogenase kinase)
- DNAJC10 (DnaJ heat shock protein family (Hsp40) member C10)
- SVIL (supervillin)
- ITGB8 (integrin subunit beta 8)
- MAGT1 (magnesium transporter 1)
- PPM1F (protein phosphatase, Mg2+/Mn2+ dependent 1F)
- TMEM245 (transmembrane protein 245)
- PUM3 (pumilio RNA binding family member 3)
- SLC75A1 (solute carrier family 75 member 1)
- PTRH2 (peptidyl-tRNA hydrolase 2)
- GMPPA (GDP-mannose pyrophosphorylase A)
- TMEM126A (transmembrane protein 126A)
- PLCG1 (phospholipase C gamma 1)
- MSL1 (MSL complex subunit 1)
- NDUFB11 (NADH:ubiquinone oxidoreductase subunit B11)
- PDPR (pyruvate dehydrogenase phosphatase regulatory subunit)
- CDK12 (cyclin dependent kinase 12)
- NUP88 (nucleoporin 88)
- POLA1 (DNA polymerase alpha 1, catalytic subunit)
- SEC62 (SEC62 preprotein translocation factor)
- NDUFB10 (NADH:ubiquinone oxidoreductase subunit B10)
- CHD6 (chromodomain helicase DNA binding protein 6)
- TMEM205 (transmembrane protein 205)
- DPM1 (dolichyl-phosphate mannosyltransferase subunit 1, catalytic)

Lower abundance (100):
KLC1, LUC7L, SH3GL1, SF1, CCDC6, TRO, GSS, NLGN1, KDF1, EDF1, UNC119B, COL10A1, AHCY, SCML2, SKIC8, SYNRG, CRKL, ZC2HC1A, PPP2R1B, CFAP47, ACBD3, CHMP3, EIF5, RPSA, PAPOLA,
PFDN2, PEX19, GOLGA3, EPB41, ACSF3, PPP2R5D, RFC2, EIF1, STRN4, RAB3GAP1, NSMCE1, PDAP1, TAF15, IST1, CNOT3, NTF3, EVC2, DENR, ATXN2L, TIA1, ACACA, CIAO1, CBR1, BTF3L4, SNX1,
SNU13, SIT1, PKM, LEO1, PRMT5, DPP4, IDH1, CBL, MEMO1, RPS28, CHMP4B, NACA2, BZW2, MLF2, GSPT1, DDX42, TPI1, RAB27B, RNPEP, HERC2, ALKBH5, BRD4, NMD3, TNPO2, RPS21,
HIP1R, UPF2, RBM47, HSPA14, MAPRE1, DCAF16, PRCC, STAMBP, CBX3, SEPHS1, SMARCD1, MBNL1, RPS17, CPQ, PLAA, GAPDH, HNRNPK, PPP2R5E, MIR6812, MARCKSL1, RAB28, HDLBP, PELO, PNP, PPP1R8
